Organism: Homo sapiens
Source: miEAA, NPInter mature

microRNAs (1):
- hsa-miR-106a-3p

microRNA set: RP11-420G6.4
